STAT3 (Homo sapiens): relations recorded in MSigDB transcription factor motif sets

STAT3 controls expression of ADM2; ALKBH6; AP1S2; AP2B1; APBA1; ARAP2; ARF3; ARHGAP8; ARL6IP6; ARX; ASIC2; ASIC4; ASXL1; AZIN1; BCAM; BCL7A; BMI1; BMP4; BNC1; BTBD1; CA10; CALU; CAPZA1; CCL2; CCN2.
STAT3 controls expression of CERT1; CHRM1; CISH; CLDN5; CPA4; CPLX2; CRTAC1; DDIT3; DIPK2B; EGR1; EGR3; EIF4E; EIF4G1; EIF5A; ELMO1; EPHA7; FBN2; FBXL3; FLRT1; FOSB; FOXO4; FUT8; GABRB1; GEN1; GPC3.
STAT3 controls expression of GPHN; GRIN2D; HEYL; HNRNPR; HOXB13; HOXB4; HOXB9; HOXC4; HOXC6; HS6ST3; ICAM1 [PMID 11084045, 11356008, 15735721, 16081048, 16606674, 18065416 and 4 more]; IFT43; IL18BP; IRF1 [PMID 7523403]; IRX5; KAZALD1; KCNH3; KCNN2; KCNN3; KCNT2; KIRREL3; KMT2A; KPNB1; KTN1; LRP2.
STAT3 controls expression of LTA; LTBP1; MAFF; MAML1; MATN4; MBD6; MEIS2; MFSD13A; MID1IP1; MIR22HG; MIS12; MNT; MOB3C; MTMR14; MTPAP; MYT1; NAPB; NAV2; NCAM1; NCOA5; NDST2; NELL2; NFAM1; NPAS4; NR1D1.
STAT3 controls expression of NR4A1; PCBP4; PGF; PPFIA2; PROS1; PTMS; RBPJ; RBPJL; REM2; RGS3; RIMS1; RND1; RNF213; RPUSD4; S100A14; SCUBE3; SDC1; SDHAF2; SENP3; SERPING1; SET; SGMS1; SHOX2; SLC35A5; SLC38A5.
STAT3 controls expression of SLCO5A1; SMG7; SP6; SPON1; SPTBN2; ST7L; SV2B; TAOK1; TAOK2; TCF7L2; TJAP1; TM9SF1; TMEM158; TMEM229B; TMEM37; TNFSF18; TNRC6A; TRAF4; TRIB2; TRIP10; TSC22D4; UBE4B; UBR1; UBR5; UBTF.
STAT3 controls expression of UPK2; UQCRFS1; VCL; VEZF1; VIP; VSNL1; WDR81; WEE1; WNT4; YY1; ZBTB11; ZBTB17; ZBTB25; ZBTB9; ZC3H18-AS1; ZFYVE9; ZHX2; ZNF112; ZNF296; ZSWIM8.
STAT3 has its expression controlled by ATF2; ATF3; ATF6; ATP12A; CDC5L; CEBPA; CEBPB; CREB1; E4F1; FOXM1; FOXO4; GTF2A1; GTF2A2; JUN; LEF1; MAX; MAZ; MYC; MYCN; NF1; NFE2L1; NHLH1; ONECUT1; PAX4; PRRX2.
STAT3 has its expression controlled by REPIN1; SOX9; SP3; STAT5A; STAT6; TFAP2A; TFAP2C; TFAP4; VSX1; XBP1.